Legionella pneumophila str. Paris: curated Gene Ontology annotations
Source: UniProt-GOA
Evidence codes: ISS sequence or structural similarity

protein ubiquitination (biological process, GO:0016567)
- lubX (E3 ubiquitin-protein ligase LubX): involved in, ISS

cytoplasm (cellular component, GO:0005737)
- sdhE (FAD assembly factor SdhE): located in, ISS

extracellular region (cellular component, GO:0005576)
- lubX: located in, ISS

host cell (cellular component, GO:0043657)
- lubX: located in, ISS

plasma membrane (cellular component, GO:0005886)
- feoB (Fe(2+) transporter FeoB): located in, ISS

protein homodimerization activity (molecular function, GO:0042803)
- hemF (Oxygen-dependent coproporphyrinogen-III oxidase): enables, ISS

ubiquitin-protein transferase activity (molecular function, GO:0004842)
- lubX: enables, ISS
